Organism: Homo sapiens
Source: SMPDB, Enrichment Map gene sets

Genes (31):
ATP1A1, ATP1A2, ATP1A3, ATP1A4, ATP1B1, ATP1B2, ATP1B3, ATP1B4, CLCNKA, FXYD2, NR3C2, SCNN1A, SCNN1B, SCNN1D, SCNN1G, SLC12A1, SLC12A3, SLC12A6, SLC14A2, SLC1A1, SLC22A2, SLC22A6, SLC38A4, SLC3A1, SLC3A2,
SLC6A20, SLC7A5, SLC7A6, SLC7A7, SLC7A8, SLC7A9

Pathway: Ethacrynic Acid Action Pathway
Identifier: SMP0000097
